# AMPKA2/PRKAA2

Organism: Homo sapiens
Source: PTMsigDB
Category: kinase substrate sites curated by PhosphoSitePlus

Substrates and sites (26):
- ACACA (acetyl-CoA carboxylase alpha): S80
- ARMC10 (armadillo repeat containing 10): S45
- BAIAP2 (BAR/IMD domain containing adaptor protein 2): S366
- CDC27 (cell division cycle 27): S379
- DUSP1 (dual specificity phosphatase 1): S334
- EEF2K (eukaryotic elongation factor 2 kinase): S398
- FOXO3 (forkhead box O3): S626; S555; T179; S588; S413; S399
- GLI1 (GLI family zinc finger 1): S408; S102; T1074
- HAS2 (hyaluronan synthase 2): T110
- HDAC5 (histone deacetylase 5): S498; S259
- HIPK2 (homeodomain interacting protein kinase 2): S121; T119; T1114
- IKBKB (inhibitor of nuclear factor kappa B kinase subunit beta): S177; S181
- KLC4 (kinesin light chain 4): S590
- MFF (mitochondrial fission factor): S172
- PAK2 (p21 (RAC1) activated kinase 2): S20
- PARP1 (poly(ADP-ribose) polymerase 1): S177
- PDHA1 (pyruvate dehydrogenase E1 subunit alpha 1): S314; S295
- PINK1 (PTEN induced kinase 1): S228; S495; S284
- PLD1 (phospholipase D1): S505
- PPP1R12C (protein phosphatase 1 regulatory subunit 12C): S452
- REEP1 (receptor accessory protein 1): S152
- REEP2 (receptor accessory protein 2): S150
- RPTOR (regulatory associated protein of MTOR complex 1): S792
- TBC1D1 (TBC1 domain family member 1): T596; S237
- TFAP2A (transcription factor AP-2 alpha): S219
- TP53BP1 (tumor protein p53 binding protein 1): S1317
